# Muscle Spasticity

Organism: Homo sapiens
Source: Harmonizome dataset DisGeNET Gene-Phenotype Associations
Set type: phenotype
Association: gene-phenotype associations curated from genetic association studies
Measurement: genetic association by data aggregation from genome-wide association and other genetic association studies

Genes (563):
PMPCA, PPARGC1A, BDNF, DEGS1, FBXO31, COX15, MATR3, PEX7, NDST1, SCN3A, SLC6A8, MAN2B1, DAO, CLP1, CLIP2, UCHL1, PEX10, GTF2I, NUS1, POLG, NPC1, RCC1, PON1, DDHD1, PIGA,
UNC80, MARS2, WDR73, TIMM50, ATXN7, ANXA11, WAS, SLC6A5, PIGQ, PEX14, CNTNAP1, ALDH18A1, SUZ12, GCDH, NARS2, RFT1, PAGR1, UBQLN2, MCCC2, RNASET2, RUSC2, EIF2B4, PDXP, EED, GRIK3,
POMC, FXN, CRP, GTF2E2, ERCC6, TP63, TBK1, TECR, OPHN1, CLTC, INPP5K, ARV1, MECP2, CHMP2B, PEX13, NEFL, CKAP2L, JAM3, RARS1, DCX, KDM5C, CYP27A1, SIGMAR1, CREBBP, SLC25A12,
SAMHD1, BCL11B, GALNS, MED20, NOTCH3, RNASEH2C, B3GNT1, CYFIP2, SIL1, ARX, PEX1, NUP214, EZR, CSF1R, GABBR2, RAB11B, MTFMT, GLRB, LRRK2, MT-ND6, KCNA2, WARS2, NUP62, OCLN, SCN2A,
BSCL2, ATP7A, DNMT1, MAN1B1, AFG2A, ATP6V1A, RNF113A, OPN1MW2, DARS2, CC2D2A, SOD1, PQBP1, NARS1, SUMF1, SLC25A22, LMAN2L, PNPLA8, SCN8A, VPS13D, CNR1, KLHL7, NEXMIF, PINK1, PLA2G6, PIGP,
GARS1, DHDDS, XPC, ATM, MED23, PEX12, PPT2, ZEB2, LAGE3, PRKN, OPRM1, AUTS2, ROM1, KRAS, PEX5, KCNA6, TBX4, TTR, GJA1, HTRA2, METTL23, NDUFV2, GRIA1, CDKL5, PLP1,
KIF11, NIPA1, GTF2H5, GRIA3, NDUFAF5, KCNA5, ARSA, SON, PPT1, FOXP3, PIGC, ISCA1, ATL1, KMT2B, WDR4, PTHLH, TCTN2, GPHN, IREB2, WASHC4, ARF1, LINS1, MYO5A, GBA2, PRSS12,
ANG, ACTL6B, CRADD, STXBP1, CCNF, IGFALS, EML1, TRIT1, SETBP1, KIF5A, LEP, FA2H, GRM7, ECHS1, GRIK2, RPGRIP1L, RPIA, IGF1, IKBKG, XPA, VPS13C, RTTN, SLC2A1, NHLRC1, TMEM231,
TREX1, SLC13A5, PUM1, PMM2, PSEN1, DDB2, ALDH3A2, NDUFA6, ARNT2, NECAP1, MT-ND2, DENND5A, NACC1, DDHD2, IRF2BPL, SUCLA2, C19orf12, TUSC3, SCN1B, TRAK1, SFXN1, PEX3, PGAP1, TPK1, EPHA4,
CLPB, EXOSC8, GFM2, MT-ND4, CHCHD10, PANK2, TRIM8, PNP, ITM2B, ENTPD1, NPC2, FUS, ELN, KIF1C, SERAC1, SQSTM1, ACER3, SGCG, RAD50, ATP6V0A2, NEFH, GFM1, CAMK2A, DNM1, ERCC5,
PEX6, ASPA, FRMPD4, ARG1, SPG11, ANK3, OPN1MW, DDX3X, ATAD1, GUF1, PFN1, MT-ND5, GJC2, TPRKB, NSUN2, GLE1, PTH2R, DYNC1I2, NDUFB8, TUBB4A, UFM1, PARK7, HEPACAM, NAGA, SLC12A2,
CACNA1G, DCPS, ALS2, ALB, LIMK1, HNMT, MPLKIP, BAZ1B, PYCR2, ADRA2A, DHPS, LOC101060233, ATXN3, NDUFS4, ABCC8, RFC2, ST3GAL3, SPAST, NEUROD2, TMEM67, CIT, COL4A2, SPNS1, KCNB1, NDUFS2,
EIF2B2, EIF2B1, PEX19, GRIN2D, RAB27A, KCNA1, AP1S2, HLA-DQB1, HTRA1, PSAT1, FMN2, GTPBP2, ATRX, HPRT1, GRIN1, AARS2, ACP5, PIGN, FGF12, KAT6A, SYNJ1, WDR45, NTNG1, FTL, MT-ND3,
TTN, GPT2, ROGDI, TREM2, HMGCL, RAB3GAP2, TBL1XR1, MED17, TARDBP, MRPS34, EZH2, SDHD, FERRY3, MLC1, TP53RK, SLC12A5, IFT122, AP4S1, PHGDH, DHCR24, NAXE, TOE1, PODXL, OPA3, GBA1,
ERLIN2, COPB2, OSGEP, ATXN2, FBXO7, POMGNT1, COL4A1, TELO2, EPM2A, ERCC2, ATXN8, AFG3L2, PON2, KCNT1, PKM, VAPB, RAB18, REEP1, KAT6B, SPG21, CHMP1A, NUBPL, CACNA1B, WWOX, GABRB2,
SPTBN2, C9orf72, MBOAT7, MCCC1, C11orf65, SCYL1, TRMT5, SLC1A4, DARS1, GTF2IRD1, EXOSC3, GFAP, ATXN1, CAPN1, CLIP1, FGF14, UBA5, GRM2, TRAPPC9, SMPD1, OPTN, TBP, SLC17A5, UBTF, SYNGAP1,
YWHAG, PARS2, SLC16A2, REPS1, LMNB1, FGFR1, PEX11B, SLC1A2, TAF2, GPAA1, SDHA, PEX26, VPS11, SARS1, EEF1A2, NSD1, HNRNPA1, CFAP410, RAB3GAP1, SLC39A14, NDUFAF3, UNC13A, FAR1, AARS1, TBL2,
BEAN1, IL10, NEK1, ZNF335, PEX16, GDAP2, ERLIN1, PEX2, AGA, LY6E, ATP6AP2, PRDX5, RNASEH2A, PSAP, CTSD, ISCA2, PNKP, PDCD1, ZNF592, AIMP1, PMPCB, MACF1, SIK1, ABCB6, TYROBP,
HCN1, GABRG2, COX10, PON3, TBC1D20, HTT, PCLO, GNAO1, TPI1, MAPK8IP3, MED25, CASK, MT-ATP6, L1CAM, ATP6V1E1, HLA-C, UFC1, AMPD2, CTNNB1, PPP1R15B, SLC35A2, SACS, NKX6-2, SNCA, GBE1,
FOXG1, TNIK, PAEP, SLC45A1, NTRK2, GAST, RETREG1, TCF20, SPR, EDC3, TAF15, EIF2B5, GLT8D1, ATAD3A, HIKESHI, SLC2A3, RSRC1, TIMM8A, SOX10, POLR3A, GRIN2B, RAC2, ERCC4, NADK2, ZC3H14,
AP3B2, KCNC3, KIF7, GLRA1, TSEN54, AR, DCTN1, CHP1, GRIA2, TUBB3, CACNA1A, EIF2B3, CTC1, SNX14, STN1, BCS1L, TMTC3, MFF, AMACR, SDHAF1, LOC102724428, HLA-DRB1, AHSG, EPRS1, ADAM22,
POLR3B, KIF1A, CNTNAP2, ERCC3, GATAD2B, CRBN, ZC4H2, CC2D1A, VCP, SPG7, RLIM, PRNP, GAN, B3GALNT2, FRRS1L, DLD, FIG4, EXOSC9, AP4B1, SURF1, SCO2, MTHFS, ATP13A2, MT-ND1, MAS1,
SZT2, CNKSR2, TXN2, ACAT1, DNAJC6, PLCB1, ABHD12, ERBB4, TRAPPC12, KDM5B, PRPH, PPP3CA, BOLA3

Link: https://www.disgenet.org/browser/0/1/0/C0026838
